Compound: izencitinib
Species: Homo sapiens
Database: Probes & Drugs

Targets (4):
- TYK2 (tyrosine kinase 2): inhibitor; biochemical pActivity 9.5
- JAK1 (Janus kinase 1): inhibitor; biochemical pActivity 10.0
- JAK3 (Janus kinase 3): inhibitor; biochemical pActivity 8.0
- JAK2 (Janus kinase 2): inhibitor; biochemical pActivity 10.0
